Organism: Mus musculus
Source: Alliance of Genome Resources disease annotations
Evidence codes: IEA electronic annotation

Associated genes (1):
- C3 (complement component 3): implicated via orthology, IEA based on C3 (Hsa)

Disease: age related macular degeneration 9
An age related macular degeneration conferred by variation in the C3 gene on chromosome 19p13.
Identifier: DOID:0110021
Synonyms: ARMD9
Parent terms: is a age related macular degeneration
